microRNA set: cerebrospinal fluid secretion (GO:0033326)
Species: Rattus norvegicus
Database: miEAA, GO Annotations indirect mature

microRNAs (6):
rno-miR-99b-5p, rno-miR-383-5p, rno-miR-223-3p, rno-miR-100-5p, rno-miR-99a-5p, rno-miR-30a-3p
